Gfer
Mus musculus, miEAA, NPInter mature

microRNAs (8):
- mmu-miR-742-3p
- mmu-miR-653-5p
- mmu-miR-465a-3p
- mmu-miR-615-3p
- mmu-miR-24-1-5p
- mmu-miR-465b-3p
- mmu-miR-106b-3p
- mmu-miR-465c-3p
